ABCA3 (Homo sapiens): relations recorded in curated interaction databases

ABCA3 interacts with ADGRG5 (IntAct/BioGRID) [PMID 28514442, 33961781]; ASIC4 (IntAct/BioGRID) [PMID 28514442, 33961781]; ATP1B3 (BioGRID) [PMID 26186194]; B3GAT1 (BioGRID) [PMID 34079125]; C3orf52 (BioGRID) [PMID 33961781]; CANX (IntAct) [PMID 20863830]; CD79B (IntAct/BioGRID) [PMID 28514442, 33961781]; CHRNB2 (BioGRID) [PMID 33961781]; CHRND (IntAct/BioGRID) [PMID 28514442, 33961781]; ENTREP1 (BioGRID) [PMID 26186194]; EVA1C (BioGRID) [PMID 26186194]; GNAI1 (BioGRID) [PMID 26186194]; HLA-E (BioGRID) [PMID 26186194]; HTR2B (IntAct/BioGRID) [PMID 28298427]; HTR3A (IntAct/BioGRID) [PMID 28514442, 33961781]; IL17RC (IntAct/BioGRID) [PMID 28514442, 33961781]; KLRC2 (BioGRID) [PMID 33961781]; LAMP3 (IntAct) [PMID 20863830]; MANSC1 (IntAct/BioGRID) [PMID 28514442]; MARCHF4 (BioGRID) [PMID 33961781]; MCOLN3 (IntAct/BioGRID) [PMID 26186194, 28514442, 33961781]; MPPE1 (IntAct/BioGRID) [PMID 28514442, 33961781]; NKAIN1 (BioGRID) [PMID 33961781]; NRG1 (BioGRID) [PMID 26186194]; PCDHB16 (IntAct/BioGRID) [PMID 28514442].
ABCA3 interacts with PMEL (IntAct/BioGRID) [PMID 28514442]; PTH1R (BioGRID) [PMID 26186194]; RHOU (BioGRID) [PMID 31871319]; RNF149 (BioGRID) [PMID 33961781]; RPN1 (BioGRID) [PMID 32788342, 34079125]; SPINT2 (BioGRID) [PMID 26186194]; STXBP1 (IntAct) [PMID 31413325]; TCTN2 (IntAct/BioGRID) [PMID 28514442, 33961781]; TMEM130 (BioGRID) [PMID 33961781]; TMEM59 (BioGRID) [PMID 33961781]; TMEM9B (IntAct/BioGRID) [PMID 28514442, 33961781]; TMPRSS12 (IntAct/BioGRID) [PMID 28514442, 33961781]; TRIM67 (BioGRID) [PMID 36215168]; TTYH1 (BioGRID) [PMID 33961781]; UPK1A (IntAct/BioGRID) [PMID 28514442]; ZACN (BioGRID) [PMID 26186194]; ZDHHC12 (BioGRID) [PMID 33961781]; ZNRF4 (IntAct/BioGRID) [PMID 28514442, 33961781].